glutathione specific gamma-glutamylcyclotransferase activity
Candida dubliniensis CD36, Gene Ontology annotations

Catalysis of the reaction: glutathione = 5-oxoproline + L-cysteinylglycine.

Identifier: GO:0061928
Parent terms: is a amidine-lyase activity
Aspect: molecular function
Evidence codes: IEA electronic annotation

Genes annotated directly (1):
- CD36_40120 (gamma-glutamylcyclotransferase): enables, IEA
